Compound: Linagliptin
Species: Homo sapiens
Database: DSigDB
Evidence: approved drug, PubChem bioassay activity

Targets (2):
- CHRM1 (cholinergic receptor muscarinic 1): IC50 0.295 uM
- DPP4 (dipeptidyl peptidase 4): IC50 0.0001 uM; IC50 0.001 uM; IC50 0.002 uM
